# resistance to chemicals: increased (2-phenylethylamine)

Organism: Saccharomyces cerevisiae S288C
Source: Saccharomyces Genome Database phenotype annotations

Genes whose perturbation gives this phenotype (1):
- LOG1 (Log1p): null, large-scale survey PMID:10407277

Parent terms: is a resistance to chemicals: increased
